emulsion
Homo sapiens, Harmonizome dataset GeneRIF Biological Term Annotations

Set type: biological term
Association: gene-biological term associations from literature-supported statements describing functions of genes
Measurement: association by literature curation

Genes (7):
APOC1, APOC3, LPL, APOC2, HSPA4, APOE, CCK
